Organism: Schizosaccharomyces pombe
Source: PomBase single-locus phenotype annotations

Genes whose perturbation gives this phenotype (1):
- pka1 (cAMP-dependent protein kinase catalytic subunit Pka1): pka1delta (deletion, microscopy) PMID:20655879

Phenotype: mitochondrial aggregation during cellular response to reactive oxygen species
An abnormal intracellular mitochondrion distribution phenotype observed in the vegetative growth phase of the life cycle in which mitochondria cluster together more than normal during a cellular response to reactive oxygen species.
Identifier: FYPO:0003897
Synonyms: mitochondrial aggregation during cellular response to reactive oxygen species during vegetative growth; mitochondrial aggregation during cellular response to ROS
Parent terms: is a mitochondrial aggregation
